GO term: protein-succinyllysine desuccinylase activity
Species: Drosophila melanogaster
Database: Gene Ontology annotations
Description: Catalysis of the reaction: N(6)-succinyl-L-lysyl-[protein] + NAD+ + H2O = 2''-O-succinyl-ADP-D-ribose + nicotinamide + L-lysyl-[protein].
Identifier: GO:0036055
Synonyms: peptidyl-succinyllysine desuccinylase activity
Parent terms: is a NAD-dependent protein lysine deacylase activity
Aspect: molecular function
Evidence codes: IBA biological aspect of ancestor

Genes annotated directly (1):
- Sirt7 (Sirtuin 7): enables, IBA
